# nerve growth factor signaling pathway

Organism: Homo sapiens
Source: Rat Genome Database Pathway Ontology annotations
Evidence codes: ISO sequence orthology

Nerve growth factor (NGF) signaling pathways control a variety of processes such as neuronal cell differentiation and axon growth. Members of the NGF family are best known for their anti-apoptotic role as mediators of neuronal cell survival.

Genes annotated directly (2):
- SOS1 (SOS Ras/Rac guanine nucleotide exchange factor 1): ISO PMID:15728722
- SRC (SRC proto-oncogene, non-receptor tyrosine kinase): ISO PMID:15546918

Identifier: PW:0000169
Parent terms: is a neurotrophic factor signaling pathway
